# Dup 697

Organism: Homo sapiens
Source: DSigDB
Evidence: ChEMBL activity

Targets (3):
- CYP1A2 (cytochrome P450 family 1 subfamily A member 2): AC50 398.11 nM
- CYP2C19 (cytochrome P450 family 2 subfamily C member 19): Potency 5011.9 nM; AC50 5011.87 nM
- CYP2C9 (cytochrome P450 family 2 subfamily C member 9): AC50 794.33 nM; Potency 794.3 nM
